Organism: Homo sapiens
Source: Enrichr library huMAP
Set type: proteins that physically interact with the named protein or belong to its complex
Resource: http://proteincomplexes.org/

Genes (10):
ACTR6 BRD8 EP400 EPC2 JAZF1 KAT5 MBTD1 SRCAP VPS72 YEATS4

Gene set: ZNHIT1
